# regulation of branching involved in prostate gland morphogenesis (GO:0060687)

Organism: Mus musculus
Source: miEAA, GO Annotations indirect mature

microRNAs (16):
mmu-miR-9-5p, mmu-miR-106b-5p, mmu-miR-466i-5p, mmu-miR-181a-5p, mmu-miR-7b-5p, mmu-miR-3076-5p, mmu-miR-669b-5p, mmu-miR-466k, mmu-miR-216a-5p, mmu-miR-335-3p, mmu-miR-493-3p, mmu-miR-466l-5p, mmu-miR-17-5p, mmu-miR-125b-1-3p, mmu-miR-20a-5p, mmu-miR-466d-5p
